Organism: Homo sapiens
Source: Harmonizome dataset GO Molecular Function Annotations 2023
Set type: molecular function
Association: gene-molecular function associations from curated gene annotations
Measurement: association by literature curation

Genes (16):
ABCD1, ABCD2, ABCD3, ACAA2, ACOT1, ACOT11, ACOT12, ACOT13, ACOT2, ACOT4, ACOT6, ACOT8, ACOT9, ACSBG2, BAAT, HIBCH

Gene list: CoA hydrolase activity
Catalysis of the reaction: X-CoA + H2O = X + CoA; X may be any group. (Gene Ontology, GO_0016289)
Link: http://amigo.geneontology.org/amigo/term/GO:0016289
